Organism: Homo sapiens
Source: MSigDB 2026.2.Hs, GO biological process

Members (19):
- ENC1 (ectodermal-neural cortex 1)
- MIDN (midnolin)
- NFE2L2 (NFE2 like bZIP transcription factor 2)
- PSMA1 (proteasome 20S subunit alpha 1)
- PSMA2 (proteasome 20S subunit alpha 2)
- PSMA3 (proteasome 20S subunit alpha 3)
- PSMA4 (proteasome 20S subunit alpha 4)
- PSMA5 (proteasome 20S subunit alpha 5)
- PSMA6 (proteasome 20S subunit alpha 6)
- PSMA7 (proteasome 20S subunit alpha 7)
- PSMB1 (proteasome 20S subunit beta 1)
- PSMB10 (proteasome 20S subunit beta 10)
- PSMB2 (proteasome 20S subunit beta 2)
- PSMB3 (proteasome 20S subunit beta 3)
- PSMB4 (proteasome 20S subunit beta 4)
- PSMB5 (proteasome 20S subunit beta 5)
- PSMB6 (proteasome 20S subunit beta 6)
- PSMB7 (proteasome 20S subunit beta 7)
- PSME4 (proteasome activator subunit 4)

Gene list: GOBP_PROTEASOMAL_UBIQUITIN_INDEPENDENT_PROTEIN_CATABOLIC_PROCESS
proteasomal ubiquitin-independent protein catabolic process
Exact source: GO:0010499
